Disease: autosomal recessive spinocerebellar ataxia 27
Species: Xenopus laevis
Database: Alliance of Genome Resources disease annotations
Description: An autosomal recessive cerebellar ataxia characterized by adult onset of progressive gait difficulties and other cerebellar signs that has material basis in homozygous or compound heterozygous mutation in the GDAP2 gene on chromosome 1p12.
Identifier: DOID:0111616
Synonyms: SCAR27
Parent terms: is a autosomal recessive cerebellar ataxia
Evidence codes: IEA electronic annotation

Associated genes (1):
- gdap2.S (ganglioside induced differentiation associated protein 2 S homeolog): implicated via orthology, IEA based on GDAP2 (Hsa)
